ABalaaaarr
Caenorhabditis elegans, Alliance of Genome Resources curated wild-type expression

embryonic cell

Identifier: WBbt:0006500
Parent terms: is a embryonic cell

Genes expressed here (3):
- egl-18 (Putative transcription factor egl-18): (Nematoda Life Stage, in situ reporter) PMID:11532911
- elt-6 (Transcription factor elt-6): (Nematoda Life Stage, in situ reporter) PMID:11532911
- sem-2 (Transcription factor sem-2): (Nematoda Life Stage, RNA in situ) PMID:26153233
